L-histidine, sodium:proton antiporter activity
Macaca mulatta, Gene Ontology annotations

Enables the transfer of a solute or solutes from one side of a membrane to the other according to the reaction: H+(in) + L-histidine(out) + Na+(out) = H+(out) + L-histidine(in) + Na+(in).

Identifier: GO:0140832
Parent terms: is a L-histidine transmembrane transporter activity; is a sodium:proton antiporter activity; is a azole:proton antiporter activity; is a amino acid:monoatomic cation antiporter activity
Aspect: molecular function
Evidence codes: IEA electronic annotation

Genes annotated directly (1):
- SLC38A3 (solute carrier family 38 member 3): enables, IEA
